Gene set: Lobar holoprosencephaly ORPHA:93924
Species: Homo sapiens
Database: Enrichr library Orphanet Augmented 2021
Set type: genes associated with a disease
Resource: http://www.orphadata.org/

Genes (113):
- AADAT (aminoadipate aminotransferase)
- ADAMTS7 (ADAM metallopeptidase with thrombospondin type 1 motif 7)
- ADGRA3 (adhesion G protein-coupled receptor A3)
- ADGRL2 (adhesion G protein-coupled receptor L2)
- ALDH7A1 (aldehyde dehydrogenase 7 family member A1)
- AMOTL2 (angiomotin like 2)
- ANTXR1 (ANTXR cell adhesion molecule 1)
- ART5 (ADP-ribosyltransferase 5)
- BMPR1A (bone morphogenetic protein receptor type 1A)
- BOC (BOC cell adhesion associated, oncogene regulated)
- C2CD4C (C2 calcium dependent domain containing 4C)
- CACHD1 (cache domain containing 1)
- CAP2 (cyclase associated actin cytoskeleton regulatory protein 2)
- CDON (cell adhesion associated, oncogene regulated)
- CER1 (cerberus 1, DAN family BMP antagonist)
- CLDN6 (claudin 6)
- COL2A1 (collagen type II alpha 1 chain)
- CRABP1 (cellular retinoic acid binding protein 1)
- CRIPTO (cripto, EGF-CFC family member)
- CRMP1 (collapsin response mediator protein 1)
- DAB2IP (DAB2 interacting protein)
- DISP1 (dispatched RND transporter family member 1)
- DLL1 (delta like canonical Notch ligand 1)
- DPYSL3 (dihydropyrimidinase like 3)
- EFNB3 (ephrin B3)
- EMILIN3 (elastin microfibril interfacer 3)
- ENAH (ENAH actin regulator)
- FAT1 (FAT atypical cadherin 1)
- FBN3 (fibrillin 3)
- FERMT2 (FERM domain containing kindlin 2)
- FGF8 (fibroblast growth factor 8)
- FGFR1 (fibroblast growth factor receptor 1)
- FIGN (fidgetin, microtubule severing factor)
- FKBP10 (FKBP prolyl isomerase 10)
- FOXH1 (forkhead box H1)
- FRAS1 (Fraser extracellular matrix complex subunit 1)
- FZD7 (frizzled class receptor 7)
- GAS1 (growth arrest specific 1)
- GFPT2 (glutamine--fructose-6-phosphate transaminase 2)
- GJA1 (gap junction protein alpha 1)
- GLI2 (GLI family zinc finger 2)
- GLI3 (GLI family zinc finger 3)
- GPR161 (G protein-coupled receptor 161)
- GYG2 (glycogenin 2)
- HCN4 (hyperpolarization activated cyclic nucleotide gated potassium channel 4)
- HES3 (hes family bHLH transcription factor 3)
- IGDCC3 (immunoglobulin superfamily DCC subclass member 3)
- IGDCC4 (immunoglobulin superfamily DCC subclass member 4)
- IGFBPL1 (insulin like growth factor binding protein like 1)
- IL17RD (interleukin 17 receptor D)
- KIRREL1 (kirre like nephrin family adhesion molecule 1)
- LINGO1 (leucine rich repeat and Ig domain containing 1)
- LRP4 (LDL receptor related protein 4)
- MAGEL2 (MAGE family member L2)
- MAGI1 (membrane associated guanylate kinase, WW and PDZ domain containing 1)
- MAP1B (microtubule associated protein 1B)
- MARK1 (microtubule affinity regulating kinase 1)
- MEIS3 (Meis homeobox 3)
- MEX3A (mex-3 RNA binding family member A)
- MFAP2 (microfibril associated protein 2)
- MID1 (midline 1)
- MSI1 (musashi RNA binding protein 1)
- NES (nestin)
- NINL (ninein like)
- NKAIN1 (sodium/potassium transporting ATPase interacting 1)
- NODAL (nodal growth differentiation factor)
- NUAK1 (NUAK family kinase 1)
- NXN (nucleoredoxin)
- OBSL1 (obscurin like cytoskeletal adaptor 1)
- OTX2 (orthodenticle homeobox 2)
- PCDH18 (protocadherin 18)
- PCDHB15 (protocadherin beta 15)
- PCDHB2 (protocadherin beta 2)
- PHF21B (PHD finger protein 21B)
- PKDCC (protein kinase domain containing, cytoplasmic)
- PODXL (podocalyxin like)
- PRTG (protogenin)
- PTCH1 (patched 1)
- PTPRG (protein tyrosine phosphatase receptor type G)
- RBFOX2 (RNA binding fox-1 homolog 2)
- RCOR2 (REST corepressor 2)
- RIMS4 (regulating synaptic membrane exocytosis 4)
- RND2 (Rho family GTPase 2)
- ROR1 (ROR family WNT receptor 1)
- SALL1 (spalt like transcription factor 1)
- SALL3 (spalt like transcription factor 3)
- SALL4 (spalt like transcription factor 4)
- SEMA5B (semaphorin 5B)
- SFRP1 (secreted frizzled related protein 1)
- SHH (sonic hedgehog signaling molecule)
- SIX3 (SIX homeobox 3)
- SLC16A2 (solute carrier family 16 member 2)
- SLC7A3 (solute carrier family 7 member 3)
- SMARCA1 (SNF2 related chromatin remodeling ATPase 1)
- SMO (smoothened, frizzled class receptor)
- SOX3 (SRY-box transcription factor 3)
- SPSB4 (splA/ryanodine receptor domain and SOCS box containing 4)
- TBC1D16 (TBC1 domain family member 16)
- TCF7L1 (transcription factor 7 like 1)
- TEAD1 (TEA domain transcription factor 1)
- TEAD2 (TEA domain transcription factor 2)
- TENM3 (teneurin transmembrane protein 3)
- TGIF1 (TGFB induced factor homeobox 1)
- TRABD2B (TraB domain containing 2B)
- TSPAN6 (tetraspanin 6)
- TUBB2B (tubulin beta 2B class IIb)
- YAP1 (Yes1 associated transcriptional regulator)
- ZIC2 (Zic family zinc finger 2)
- ZIC3 (Zic family zinc finger 3)
- ZIC5 (Zic family zinc finger 5)
- ZNF423 (zinc finger protein 423)
- ZNF462 (zinc finger protein 462)
- ZNRF3 (zinc and ring finger 3)
